# ZNF512B (zinc finger protein 512B)

Organism: Homo sapiens
Source: ChEA3 tissue library, lung
Content: genes co-expressed with the factor in samples of this tissue

Co-expressed genes (300):
SCRIB, FBXL19, RAI1, DVL1, MTA1, PCNX3, RCC2, LSM14B, PRRC2A, ZNF768, NELFB, GANAB, TCF3, PLCB3, SPINDOC, BAG6, TRAF7, SLC2A4RG, HNRNPL, ATAD3A, RABL6, RAC3, SBF1, RNF40, CPSF1,
UBQLN4, ATXN7L3, CHD4, TELO2, HIRA, FOXK2, RECQL4, NACC1, INTS1, AGRN, CAPN15, EIF4G1, ZNF598, FAAP100, ARFGAP1, STRN4, ZBTB12, MEN1, ANAPC2, REPIN1, MTA2, BTBD2, DUS1L, LRP5, TAF4,
MAST2, GCN1, TRAF4, SCAF1, LMNB2, WIZ, LRRC45, CIZ1, KLHL17, EEF1G, LLGL1, NIBAN2, SNRNP200, PYCR1, PTPA, AP3D1, KHSRP, KDM5C, SPTBN2, SMPD4, EHMT2, HNRNPUL2-BSCL2, MAGEF1, FBXO41, SAPCD2,
PRPF19, VARS1, PATZ1, CCAR2, ILF3, FBRSL1, U2AF2, LTBP3, ATXN2L, PRR12, HDGF, PRRC2B, MAZ, SMARCB1, ACIN1, CEP131, APH1A, ENTR1, PPP1R14B, SSRP1, CANT1, CNOT3, CENPB, CEP170B, INPPL1,
BOP1, MEX3D, NOC2L, SACK1H, RBBP8NL, SLC25A10, GMEB2, DNAJC5, ZNF865, BCL9, SART1, SMARCD1, FGFRL1, UBTF, KAT2A, TTLL12, VAV2, LARP1, KLF16, CAD, RHPN1, PODXL2, UPF1, NOP9, NR2F6,
TPD52L2, NUP188, CTBP1, ADAM15, ARHGAP39, DDX54, CTB-50L17.10, PTBP1, SETD1A, FASN, HCFC1, MAGEA3, RPS6KA4, IRAK1, ACTG1, POLD1, SMARCD2, MARCKSL1, YTHDF1, TMEM201, SNAPC4, RAD21, PIK3R2, PRR22, CHERP,
RHBDL1, SLC25A22, MAGEA6, CARM1, ADGRA3, ARHGEF19, ZMYM3, BRPF3, TSSK5P, ANKS6, SCYL1, MCM2, AXIN1, ZC3H7B, DYNC2I2, UBE2O, CDC42BPG, GIPC1, BCL9L, RP13-685P2.7, SRRT, ZMYND19, MTSS2, RBM10, EXOC7,
CPSF7, ZNF205, TBC1D16, CIC, SH3GLB2, LMNB1, SREBF2, TEAD2, SMARCA4, NIPSNAP1, CCHCR1, CSAG1, SREBF1, SLC16A3, ESRRA, SEC16A, NSD2, MAGEA2, CBS, B4GALNT4, SERBP1, LAMA5, KIFC2, RAD23B, PPP1R16A,
MLLT1, FOXRED2, ACAP3, CLSTN1, PPP1R26, FMC1-LUC7L2, CBX2, ERCC2, AGAP1, DLG3, PKP3, SOX12, LRATD2, KLC2, FAM168A, MED22, KHDRBS1, RBM15B, MAGEA12, DROSHA, HMGA1, SF3B2, GIT1, BLTP2, FTSJ3,
TRIM28, KMT2B, TSC2, MDC1, SENP3, CHAF1A, ABHD16B, NAT14, NONO, UBAP2L, CDH24, DLST, EEF1A2, ARHGEF16, CDCA5, TMEM250, ZFP41, HNRNPA0, PELP1, ZDHHC8, KDM1A, HNRNPUL1, PLEKHG4, ZC3H18, DHX33,
MDK, MEGF8, PCGF2, MCM7, FAM120A, PAQR4, ANO8, CUEDC1, USP22, PRMT5, PRPF6, PPM1G, EIF3C, EVPL, NHSL3, SAMD1, RFNG, ZNF787, GPRIN1, HSF1, CDK16, AHCY, RPRM, PARP1, MROH6,
JPT2, CSH2, TNRC18, MGAT4B, SETDB1, PCDHA2, ZNF282, ELFN2, HGS, ALYREF, SZRD1, FBRS, RPL7A, PPP5C, ZMIZ2, DHX38, MARK2, FAM168B, AC009237.11, CNOT12, DHX15, RAVER1, TBC1D10B, PLEC, ASPNAT
